severe congenital neutropenia 1
Mus musculus, Alliance of Genome Resources disease annotations

A severe congenital neutropenia that has material basis in heterozygous mutation in the neutrophil elastase gene on chromosome 19p13.

Identifier: DOID:0080625
Synonyms: SCN1; severe congenital neutropenia, autosomal dominant 1
Parent terms: is a autosomal dominant severe congenital neutropenia
Evidence codes: IEA electronic annotation

Associated genes (1):
- Elane (elastase, neutrophil expressed): implicated via orthology, IEA based on ELANE (Hsa)
